# peptide transport

Organism: Caenorhabditis elegans
Source: Gene Ontology annotations
Aspect: biological process
Evidence codes: IEA electronic annotation; IMP mutant phenotype

The directed movement of peptides, compounds of two or more amino acids where the alpha carboxyl group of one is bound to the alpha amino group of another, into, out of or within a cell, or between cells, by means of some agent such as a transporter or pore.

Genes annotated directly (4):
- haf-1 (HAlF transporter (PGP related)): involved in, IMP PMID:20188671
- haf-2 (ABC-type antigen peptide transporter): involved in, IEA
- haf-4 (ABC-type antigen peptide transporter): involved in, IEA
- haf-9 (ABC-type antigen peptide transporter): involved in, IEA

Further genes annotated to more specific terms (4):
- pept-1 (Peptide transporter family 1)
- pept-2 (Peptide transporter family 2)
- pept-3 (Peptide transporter 3)
- ric-7 (CRAL-TRIO domain-containing protein;DUF1336 domain-containing protein;uncharacterized protein)

Identifier: GO:0015833
Parent terms: is a transport
Child terms with annotated genes: peptide secretion (1); oligopeptide transport (3)
